Organism: Homo sapiens
Source: miEAA, miRBase Seed family mature

microRNAs (1):
hsa-miR-589-5p

microRNA set: GAGAACC
